Set: polyubiquitin modification-dependent protein binding (GO:0031593)
Species: Caenorhabditis elegans
Database: WormEnrichr library Coexpression Predicted GO Molecular Function 2018
Set type: genes predicted for the term from their co-expression with genes already linked to it

Genes (71):
- mex-5 (Zinc finger protein mex-5)
- lin-54 (CRC domain-containing protein;Protein lin-54)
- C01G5.5 (NADP-dependent oxidoreductase domain-containing protein)
- cyb-1 (G2/mitotic-specific cyclin-B1)
- pcn-1 (Proliferating cell nuclear antigen)
- cyy-1 (Cyclin-Y)
- ran-1 (GTP-binding nuclear protein ran-1)
- rpn-13 (Proteasomal ubiquitin receptor ADRM1 homolog)
- cdc-25.1 (M-phase inducer phosphatase cdc-25.1)
- ubc-9 (SUMO-conjugating enzyme UBC9)
- puf-6 (Pumilio domain-containing protein 6)
- rpt-5 (26S protease regulatory subunit 6A)
- sur-6 (Serine/threonine-protein phosphatase 2A regulatory subunit sur-6)
- mei-1 (Meiotic spindle formation protein mei-1)
- daf-18 (Phosphatidylinositol 3,4,5-trisphosphate 3-phosphatase and dual-specificity protein phosphatase daf-18)
- rfc-3 (Replication factor C subunit 3)
- act-2 (Actin-2)
- fsn-1 (F-box/SPRY domain-containing protein 1)
- thoc-5 (THO complex subunit 5)
- wdr-4 (tRNA (guanine-N(7)-)-methyltransferase non-catalytic subunit)
- evl-18 (Cell division control protein 45 homolog)
- E02H4.6 (non-specific serine/threonine protein kinase)
- cyb-2.2 (Cyclin N-terminal domain-containing protein)
- mcm-10 (Protein MCM10 homolog)
- cdk-1 (Cyclin-dependent kinase 1)
- bath-41 (BTB and MATH domain-containing protein 41)
- prp-19 (Pre-mRNA-processing factor 19)
- rpa-2 (Replication protein A C-terminal domain-containing protein)
- str-250 (Seven TM Receptor)
- let-49 (Mediator of RNA polymerase II transcription subunit 7)
- cyb-2.1 (G2/mitotic-specific cyclin-B)
- mex-6 (Zinc finger protein mex-6)
- prmt-9 (PRotein arginine MethylTransferase)
- cgp-1 (GTP-binding protein cgp-1;GTP_EFTU_D3 domain-containing protein)
- ari-1.2 (RBR-type E3 ubiquitin transferase)
- let-70 (Ubiquitin-conjugating enzyme E2 2)
- bath-42 (BTB and MATH domain-containing protein 42)
- gld-3 (Defective in germ line development protein 3)
- pie-1 (Pharynx and intestine in excess protein 1)
- rad-51 (DNA repair protein RAD51 homolog)
- plk-1 (Serine/threonine-protein kinase plk-1)
- str-217 (G-protein coupled receptor str-217)
- tba-1 (Tubulin alpha chain)
- pbs-7 (Proteasome subunit beta)
- zhit-1 (HIT-type domain-containing protein)
- air-1 (Aurora kinase)
- rbm-22 (Pre-mRNA-splicing factor RBM22)
- spn-4 (RRM domain-containing protein)
- zen-4 (Kinesin-like protein)
- drsh-1 (Ribonuclease 3)
- ppfr-2 (Protein Phosphatase Four Regulatory subunit)
- hda-3 (Histone deacetylase)
- rpt-4 (putative 26S proteasome regulatory subunit 10B)
- F56F11.4 (AAA+ ATPase domain-containing protein)
- asp-19 (Peptidase A1 domain-containing protein)
- ekl-4 (DNA methyltransferase 1-associated protein 1)
- rpt-1 (26S proteasome regulatory subunit 7)
- pmlr-1 (FHA domain-containing protein)
- dut-1 (dUTP diphosphatase)
- ensa-1 (mRNA stability protein)
- C55A1.1 (Seven TM Receptor)
- tsp-12 (Tetraspanin-12)
- bub-3 (Mitotic checkpoint protein bub-3)
- tbp-1 (TATA-box-binding protein)
- ergo-1 (Piwi domain-containing protein;Piwi-like protein ergo-1)
- fem-2 (Protein phosphatase fem-2)
- str-136 (Serpentine receptor class r-10)
- lin-53 (putative histone-binding protein lin-53)
- dscc-1 (Sister chromatid cohesion protein DCC1)
- pos-1 (RNA-binding protein pos-1)
- mom-2 (Protein mom-2)
